neurotransmitter loading into synaptic vesicle (GO:0098700)
Rattus norvegicus, miEAA, GO Annotations indirect mature

microRNAs (2):
rno-miR-7a-5p, rno-miR-327
